# ZBED9 (SCAN domain containing 3)

Organism: Homo sapiens
Source: ChEA3, ARCHS4 co-expression library
Content: the 300 genes whose expression follows the factor's most closely across public RNA-seq samples

Co-expressed genes (300):
HES7, FCGR2A, CTC1, CDC5L, CCNL1, NDUFS7, TMEM107, WDR31, DPP9, RABGGTB, ATP5MC3, SETP5, ZNF75A, NOP56, HINT3, ADCY9, CCAR1, GNL3, UBAP2, EIF4A2, WDR74, WBP1, CSKMT, H3P4, BRAT1,
TAF1D, SIAE, DDX39B, ZFR2, ZNF638, B9D2, RBMX, GNPTAB, NPM1P14, GRAMD1B, H4C16, SPPL2B, PFAS, S1PR3, SLC38A6, AACS, HOXB13, MTCO1P14, ARGFXP1, BORCS8, TMEM120B, H4C2, ZMYM2, KCNMB4, MTND2P13,
RPL23A, H2BC26, H2BP1, H3C15, H3C14, ADGRF3, DACT3, MTCO1P28, BICC1, GGA1, MTRNR2L3, NAV3, SLC4A8, POLR3A, H4C14, HOXB4, CYP2D8P, RPL21, ACTG1P4, H2AC12, MAPK9, CHKA, COA5, NPM1P17, TMC5,
ASAH2, BLTP3A, CYP2D6, EMX2, FSD2, PAQR5, BHLHA15, ERICH3, LIN28B, GPR85, ALG14, H2AC4, KRT8P9, H2AC8, H3C6, RPL17, USP17L15, TUBG1P, NOP58, ERCC6, USP17L13, H4C15, H2AC19, H4C5, TEX101,
H3C12, RACK1, ATP6V0CP1, KLLN, DKC1, UBAP2L, H3C1, SERPINB10, SUMO2P6, UBQLN4P2, UST, H2AC25, H2BC18, RBM20, H2BC7, H2BC8, H2BC27P, SCUBE2, MRPS33P4, H3C13, DCUN1D3, BCDIN3D, IL6STP1, H3C10, EIF4A1,
H2BC15, TRIM41, BICRA, PHB2, RAB12, EEF1A1P6, LNP1, H2BC12L, DBP, RPL7L1, H2BC6, H2BC5, KCNJ2, H4C8, CDH8, FTH1P16, CARD10, H2AC11, MTHFD2P1, DNAJB5P1, USP17L16P, SULT1A1, RPL3, ALOX12B, RBM14-RBM4,
HMGN1P14, PDE10A, IGHVIII-38-1, LST1, CDKL1, IGHVII-30-1, H2BC21, KLB, SAMD12, ZNF546, TIMM9P3, H2BC4, FEM1AP4, FAM90A17, DSTNP5, EIF4BP3, DDB1, PGBD4, SNX18P1Y, RPL7A, SCUBE1, RANBP1, ABCB5, USP17L17, SHANK1,
PHKG1P4, COX7C, FSCN1P1, RBPMS, H4C1, EEF1A1P5, RPSAP6, FAR1P1, GMPPB, RARRES2P9, MTND2P23, H3C2, GDPGP1, PDGFA, USP17L21, ACTR3BP3, IFRD1, HLA-V, LRRC37A, NEDD4, USP17L12, UBE2V1P7, MAGED4, PLEKHA3, UBTFL9,
RPS3AP46, SETP1, OR10V2P, WWP1P1, EIF4A2P4, NUCKS1P1, ENPP7P9, MANF, KRT18P44, WDR72, HNRNPA1P12, KNOP1P3, UBE2MP1, SPATA31E3P, ASS1P4, H2AC17, USP17L19, SHF, ZNF66, SENP2, RNF123, ASB9P1, CASTOR2, SACK1A, MIGA1,
UBQLN4P1, OR13C5, IGHV3-50, FTH1P7, RPSAP48, EEF1A1P24, PLEKHJ1, SUMO2P1, RPL4, RMND5B, TNFRSF10D, GPR35, H2BC11, WDPCP, SAPCD2P2, RPGRIP1, ZNF324B, RSL24D1P3, PMS2P2, KRT8P45, PLCD4, TMEM234, OR51G1, ELOA3BP, H2BC3,
ZNF354B, OR5BC1P, CKS1BP6, PMS2P7, MYO10, OR10H5, RTL1, FKRP, WDR41, H2AC21, CUL3, CLIC4P3, ZNF347, COPS5P1, PSG11, ARHGAP5, SMTN, CPEB1, WNT3, ZSWIM1, BPNT1, EEF1A1P33, HNRNPUL2-BSCL2, OR2M5, YWHAEP5,
PCNX2, MT-CO1, BAGE2, CDC42P2, TMEM182, ZNF414, GEMIN6, IPO7P2, CBX3P8, CACNA1A, H4C9, TRIM72, OSTCP2, TAGLN2P1, COG8, LPAR4, MC2R, YY1, HNRNPA1P54, CALM2P2, RNASEH2B, FBXL17, TRMT44, OR5D15P, NEK8
